Adenocarcinoma, Tubular
Homo sapiens, DisGeNET, curated associations

UMLS: C0205645
Class: Neoplastic Process

Associated genes (116):
- TP53 (tumor protein p53): score 0.54; CTD; 3 papers
- EGFR (epidermal growth factor receptor): score 0.33; CTD; 5 papers
- ERBB2 (erb-b2 receptor tyrosine kinase 2): score 0.32; CTD; 2 papers
- MYC (MYC proto-oncogene, bHLH transcription factor): score 0.32; CTD; 1 papers
- ESR1 (estrogen receptor 1): score 0.31; CTD; 2 papers
- MUC2 (mucin 2, oligomeric mucus/gel-forming): score 0.31; CTD; 1 papers
- PGR (progesterone receptor): score 0.31; CTD; 1 papers
- ABL1 (ABL proto-oncogene 1, non-receptor tyrosine kinase): score 0.30; CTD; 1 papers
- ALOX5 (arachidonate 5-lipoxygenase): score 0.30; CTD; 1 papers
- ALOX12B (arachidonate 12-lipoxygenase, 12R type): score 0.30; CTD; 1 papers
- APC (APC regulator of Wnt signaling pathway): score 0.30; CTD; 2 papers
- BIRC5 (baculoviral IAP repeat containing 5): score 0.30; CTD; 1 papers
- APOA1 (apolipoprotein A1): score 0.30; CTD; 1 papers
- APOE (apolipoprotein E): score 0.30; CTD; 1 papers
- AZGP1 (alpha-2-glycoprotein 1, zinc-binding): score 0.30; CTD; 1 papers
- CCND1 (cyclin D1): score 0.30; CTD; 1 papers
- BCL2 (BCL2 apoptosis regulator): score 0.30; CTD; 1 papers
- CEACAM1 (CEA cell adhesion molecule 1): score 0.30; CTD; 1 papers
- CA1 (carbonic anhydrase 1): score 0.30; CTD; 1 papers
- CA2 (carbonic anhydrase 2): score 0.30; CTD; 1 papers
- DDR1 (discoidin domain receptor tyrosine kinase 1): score 0.30; CTD; 1 papers
- CASP8 (caspase 8): score 0.30; CTD; 1 papers
- RUNX3 (RUNX family transcription factor 3): score 0.30; CTD; 1 papers
- CDKN1C (cyclin dependent kinase inhibitor 1C): score 0.30; CTD; 1 papers
- CDKN2A (cyclin dependent kinase inhibitor 2A): score 0.30; CTD; 1 papers
- CKB (creatine kinase B): score 0.30; CTD; 1 papers
- CCN2 (cellular communication network factor 2): score 0.30; CTD; 1 papers
- CTNNB1 (catenin beta 1): score 0.30; CTD; 3 papers
- CYP2A6 (cytochrome P450 family 2 subfamily A member 6): score 0.30; CTD; 1 papers
- CYP2E1 (cytochrome P450 family 2 subfamily E member 1): score 0.30; CTD; 1 papers
- CYP19A1 (cytochrome P450 family 19 subfamily A member 1): score 0.30; CTD; 1 papers
- CYP26A1 (cytochrome P450 family 26 subfamily A member 1): score 0.30; CTD; 1 papers
- DAPK1 (death associated protein kinase 1): score 0.30; CTD; 1 papers
- ACE (angiotensin I converting enzyme): score 0.30; CTD; 1 papers
- DNMT1 (DNA methyltransferase 1): score 0.30; CTD; 1 papers
- EEF2 (eukaryotic translation elongation factor 2): score 0.30; CTD; 1 papers
- EGF (epidermal growth factor): score 0.30; CTD; 1 papers
- ENO1 (enolase 1): score 0.30; CTD; 1 papers
- ESR2 (estrogen receptor 2): score 0.30; CTD; 1 papers
- EFEMP1 (EGF-like fibulin extracellular matrix protein 1): score 0.30; CTD; 1 papers
- FGF9 (fibroblast growth factor 9): score 0.30; CTD; 1 papers
- MTOR (mechanistic target of rapamycin kinase): score 0.30; CTD; 1 papers
- GAST (gastrin): score 0.30; CTD; 1 papers
- GAGE1 (G antigen 1): score 0.30; CTD; 1 papers
- GPX3 (glutathione peroxidase 3): score 0.30; CTD; 1 papers
- GRB7 (growth factor receptor bound protein 7): score 0.30; CTD; 1 papers
- HOXA10 (homeobox A10): score 0.30; CTD; 1 papers
- HSPA8 (heat shock protein family A (Hsp70) member 8): score 0.30; CTD; 1 papers
- HSPD1 (heat shock protein family D (Hsp60) member 1): score 0.30; CTD; 1 papers
- ID3 (inhibitor of DNA binding 3): score 0.30; CTD; 1 papers
- IFNA1 (interferon alpha 1): score 0.30; CTD; 1 papers
- IL1B (interleukin 1 beta): score 0.30; CTD; 1 papers
- CXCL8 (C-X-C motif chemokine ligand 8): score 0.30; CTD; 1 papers
- KCNQ1 (potassium voltage-gated channel subfamily Q member 1): score 0.30; CTD; 1 papers
- KDR (kinase insert domain receptor): score 0.30; CTD; 1 papers
- KRAS (KRas proto-oncogene, GTPase): score 0.30; CTD; 3 papers
- KRT8 (keratin 8): score 0.30; CTD; 1 papers
- MET (MET proto-oncogene, receptor tyrosine kinase): score 0.30; CTD; 2 papers
- MKI67 (marker of proliferation Ki-67): score 0.30; CTD; 1 papers
- KMT2A (lysine methyltransferase 2A): score 0.30; CTD; 1 papers
- MMP14 (matrix metallopeptidase 14): score 0.30; CTD; 1 papers
- MPP1 (MAGUK p55 scaffold protein 1): score 0.30; CTD; 1 papers
- NFKB1 (nuclear factor kappa B subunit 1): score 0.30; CTD; 1 papers
- NOS3 (nitric oxide synthase 3): score 0.30; CTD; 1 papers
- NPPA (natriuretic peptide A): score 0.30; CTD; 1 papers
- OGG1 (8-oxoguanine DNA glycosylase): score 0.30; CTD; 1 papers
- PAWR (pro-apoptotic WT1 regulator): score 0.30; CTD; 1 papers
- PCNA (proliferating cell nuclear antigen): score 0.30; CTD; 1 papers
- PGAM1 (phosphoglycerate mutase 1): score 0.30; CTD; 1 papers
- PHB1 (prohibitin 1): score 0.30; CTD; 1 papers
- SERPINA1 (serpin family A member 1): score 0.30; CTD; 1 papers
- PIK3CA (phosphatidylinositol-4,5-bisphosphate 3-kinase catalytic subunit alpha): score 0.30; CTD; 1 papers
- PLAU (plasminogen activator, urokinase): score 0.30; CTD; 1 papers
- PPARG (peroxisome proliferator activated receptor gamma): score 0.30; CTD; 1 papers
- PRKD1 (protein kinase D1): score 0.30; CTD; 1 papers
- PRL (prolactin): score 0.30; CTD; 1 papers
- PTEN (phosphatase and tensin homolog): score 0.30; CTD; 1 papers
- PTGER1 (prostaglandin E receptor 1): score 0.30; CTD; 1 papers
- PTGS2 (prostaglandin-endoperoxide synthase 2): score 0.30; CTD; 2 papers
- PTPN11 (protein tyrosine phosphatase non-receptor type 11): score 0.30; CTD; 1 papers
- RARB (retinoic acid receptor beta): score 0.30; CTD; 1 papers
- ROBO1 (roundabout guidance receptor 1): score 0.30; CTD; 1 papers
- SMARCC1 (SWI/SNF related BAF chromatin remodeling complex subunit C1): score 0.30; CTD; 1 papers
- SOD2 (superoxide dismutase 2): score 0.30; CTD; 1 papers
- SPP1 (secreted phosphoprotein 1): score 0.30; CTD; 2 papers
- STAT3 (signal transducer and activator of transcription 3): score 0.30; CTD; 2 papers
- STAT5A (signal transducer and activator of transcription 5A): score 0.30; CTD; 2 papers
- STK11 (serine/threonine kinase 11): score 0.30; CTD; 1 papers
- SYCP1 (synaptonemal complex protein 1): score 0.30; CTD; 1 papers
- TCF7L2 (transcription factor 7 like 2): score 0.30; CTD; 1 papers
- TGFB1 (transforming growth factor beta 1): score 0.30; CTD; 1 papers
- TNF (tumor necrosis factor): score 0.30; CTD; 2 papers
- TPM3 (tropomyosin 3): score 0.30; CTD; 1 papers
- TYRP1 (tyrosinase related protein 1): score 0.30; CTD; 1 papers
- UGT2B17 (UDP glucuronosyltransferase family 2 member B17): score 0.30; CTD; 1 papers
- VEGFA (vascular endothelial growth factor A): score 0.30; CTD; 1 papers
- NCOA3 (nuclear receptor coactivator 3): score 0.30; CTD; 1 papers
- ARID1A (AT-rich interaction domain 1A): score 0.30; CTD; 1 papers
- TP63 (tumor protein p63): score 0.30; CTD; 1 papers
- TNFRSF10A (TNF receptor superfamily member 10a): score 0.30; CTD; 1 papers
- NR1I2 (nuclear receptor subfamily 1 group I member 2): score 0.30; CTD; 1 papers
- SELENBP1 (selenium binding protein 1): score 0.30; CTD; 2 papers
- CYP7B1 (cytochrome P450 family 7 subfamily B member 1): score 0.30; CTD; 1 papers
- MSLN (mesothelin): score 0.30; CTD; 1 papers
- RAMP2 (receptor activity modifying protein 2): score 0.30; CTD; 1 papers
- RASSF1 (Ras association domain family member 1): score 0.30; CTD; 1 papers
- PYCARD (PYD and CARD domain containing): score 0.30; CTD; 1 papers
- PLCE1 (phospholipase C epsilon 1): score 0.30; CTD; 1 papers
- GMPR2 (guanosine monophosphate reductase 2): score 0.30; CTD; 1 papers
- GHRL (ghrelin and obestatin prepropeptide): score 0.30; CTD; 1 papers
- KRT20 (keratin 20): score 0.30; CTD; 1 papers
- GKN1 (gastrokine 1): score 0.30; CTD; 1 papers
- KMT2C (lysine methyltransferase 2C): score 0.30; CTD; 1 papers
- HRH4 (histamine receptor H4): score 0.30; CTD; 1 papers
- FAT4 (FAT atypical cadherin 4): score 0.30; CTD; 1 papers
- VTI1A (vesicle transport through interaction with t-SNAREs 1A): score 0.30; CTD; 1 papers
